TCN2 (Homo sapiens): relations recorded in curated interaction databases

TCN2 interacts with APP (BioGRID) [PMID 21832049]; CBL (BioGRID) [PMID 11788601]; CD320 (IntAct) [PMID 27411955]; CLTCL1 (BioGRID) [PMID 33961781]; DNAJC3 (BioGRID) [PMID 33961781]; HSPA5 (BioGRID) [PMID 33961781]; INTS1 (BioGRID) [PMID 33961781]; INTS12 (BioGRID) [PMID 33961781]; LIPF (BioGRID) [PMID 26186194]; PAXIP1 (IntAct/BioGRID) [PMID 21163940]; POGLUT1 (BioGRID) [PMID 33961781]; RHOU (BioGRID) [PMID 26598620].